Organism: Caenorhabditis elegans
Source: WormEnrichr library GO Biological Process GeneRIF Predicted zscore
Set type: genes predicted for the term from their co-expression with genes already linked to it

Genes (200):
acs-13, algn-14, ani-1, apc-17, apr-1, arid-1, athp-1, attf-3, B0511.12, bltp-2, C06A1.4, C10G11.6, C32D5.10, C50B6.3, C50E3.5, C50F2.2, cbd-1, cdk-2, cept-2, cgh-1, chin-1, chs-1, cip-2A, citk-2, clk-2,
cmtr-1, cpg-1, cye-1, cyh-1, D1044.6, depd-5, dhhc-8, dna-2, dock-11, dog-1, efa-6, egg-1, egg-2, egg-3, egg-6, F13B12.6, F23D12.2, F25G6.9, F26F2.7, F26G1.1, F31F6.1, F31F6.2, F31F6.3, F33E11.3, F41H10.3,
F54E12.2, F56C9.10, fcho-1, fnip-2, gex-3, gla-3, gld-1, gld-3, gld-4, glp-1, gsox-1, H04D03.2, hat-1, hcp-1, him-1, hmp-2, hrde-1, hrpu-1, icp-1, ima-2, ing-3, inpp-4B, ints-1, isw-1, K09E3.7,
K12D12.5, kin-4, klp-19, lat-1, let-711, let-765, lex-1, lin-36, M03C11.3, M106.2, maco-1, mask-1, mcm-2, meg-1, mel-28, memi-1, memi-2, memi-3, mes-4, mex-1, mex-5, mip-2, mre-11, mrp-4, mrp-7,
msh-6, mtm-3, mut-7, nefr-1, nemp-1, nmy-2, nos-1, npp-10, npp-14, npp-3, npp-6, npp-7, npp-8, npp-9, oma-2, orc-1, par-3, par-4, phf-10, picc-1, pig-1, pipp-4P, pod-1, pold-1, pole-1,
ppm-1.D, pqn-20, pqn-59, ptc-1, puf-10, puf-11, puf-3, puf-5, pup-2, R04D3.3, R05H10.3, R10E4.11, R119.1, rcor-1, rev-3, rga-3, rict-1, rig-4, rme-2, rskn-1, sas-1, scc-1, scc-3, sel-5, sep-1,
sin-3, sinh-1, slmp-1, smc-3, smc-4, smc-6, snf-6, snrp-200, sqv-5, srgp-1, ssl-1, sumv-1, sup-17, sur-2, T19B4.5, T24B8.7, T24D1.3, taf-6.2, tbc-20, tbcd-1, tim-1, top-2, trcs-2, trr-1, uba-2,
ubr-5, unc-40, unc-71, vab-1, W04A8.6, W06B4.1, wago-1, wdr-5.3, wee-1.3, wve-1, Y41D4B.4, Y48G1C.8, Y50D7A.8, Y53F4B.9, Y56A3A.16, Y57A10A.31, Y59A8B.21, Y65A5A.2, Y73B3A.1, ZK688.5, znf-236, ztf-20, zwl-1, zyg-11, zyg-9

Set: positive regulation of developmental process (GO:0051094)
